GO term: protein ubiquitination
Species: Nakaseomyces glabratus CBS 138
Database: Gene Ontology annotations
Description: The process in which one or more ubiquitin groups are added to a protein.
Identifier: GO:0016567
Synonyms: protein ubiquitinylation; protein ubiquitylation
Parent terms: is a protein modification by small protein conjugation
Child terms with annotated genes: protein polyubiquitination (1); protein monoubiquitination (3); protein autoubiquitination (1)
Aspect: biological process
Evidence codes: IEA electronic annotation; ISO sequence orthology

Genes annotated directly (1):
- PEX10 (ubiquitin-protein ligase peroxin 10): acts upstream of or within, ISO PMID:16978390

Genes annotated directly: acts upstream of or within, IEA (5):
- CAGL0D02772g
- CAGL0G07733g
- CAGL0I05456g
- CAGL0J09108g
- CAGL0L11330g

Further genes annotated to more specific terms (4):
RAD6, BRE1, PEX4, CAGL0M07359g
